Organism: Mus musculus
Source: MSigDB 2026.2.Mm, GO biological process

Members (114):
- Ulk1 (unc-51 like kinase 1)
- Grb2 (growth factor receptor bound protein 2)
- Kras (Kras proto-oncogene, GTPase)
- Plce1 (phospholipase C, epsilon 1)
- Hras (Hras proto-oncogene, GTPase)
- Spry4 (sprouty RTK signaling antagonist 4)
- Rapgef5 (Rap guanine nucleotide exchange factor (GEF) 5)
- Sirt6 (sirtuin 6)
- Rgl1 (ral guanine nucleotide dissociation stimulator,-like 1)
- Tgfb2 (transforming growth factor, beta 2)
- Ksr1 (kinase suppressor of ras 1)
- Ralgds (ral guanine nucleotide dissociation stimulator)
- Fgf10 (fibroblast growth factor 10)
- Rassf1 (Ras association (RalGDS/AF-6) domain family member 1)
- Rasa2 (RAS p21 protein activator 2)
- Nras (Nras proto-oncogene, GTPase)
- Kitl (kit ligand)
- Spry1 (sprouty RTK signaling antagonist 1)
- Eras (ES cell-expressed Ras)
- Fbp1 (fructose bisphosphatase 1)
- Cdkn1a (cyclin dependent kinase inhibitor 1A)
- Rabl3 (RAB, member RAS oncogene family-like 3)
- Mras (muscle and microspikes RAS)
- Dab2ip (disabled 2 interacting protein)
- Itpkb (inositol 1,4,5-trisphosphate 3-kinase B)
- Nrg1 (neuregulin 1)
- Lztr1 (leucine-zipper-like transcriptional regulator, 1)
- Mfn2 (mitofusin 2)
- Map2k1 (mitogen-activated protein kinase kinase 1)
- Rb1 (RB transcriptional corepressor 1)
- Rasgrp1 (RAS guanyl releasing protein 1)
- Flcn (folliculin)
- Dhcr24 (24-dehydrocholesterol reductase)
- Dok1 (docking protein 1)
- Sh2b2 (SH2B adaptor protein 2)
- Iqgap3 (IQ motif containing GTPase activating protein 3)
- Wnt4 (WNT family member 4)
- Picalm (phosphatidylinositol binding clathrin assembly protein)
- Arl6 (ADP-ribosylation factor-like 6)
- Syde1 (synapse defective 1, Rho GTPase, homolog 1 (C. elegans))
- Src (src proto-oncogene, non-receptor tyrosine kinase)
- Rasal1 (RAS protein activator like 1 (GAP1 like))
- Rapgef6 (Rap guanine nucleotide exchange factor (GEF) 6)
- Rasgef1b (RasGEF domain family, member 1B)
- Igf1 (insulin-like growth factor 1)
- Epo (erythropoietin)
- Ntrk1 (neurotrophic tyrosine kinase, receptor, type 1)
- Rasa3 (RAS p21 protein activator 3)
- Trim67 (tripartite motif-containing 67)
- Rasgrp3 (RAS, guanyl releasing protein 3)
- Dgkz (diacylglycerol kinase zeta)
- Dok3 (docking protein 3)
- Plk2 (polo like kinase 2)
- Tnk1 (tyrosine kinase, non-receptor, 1)
- Grap (GRB2-related adaptor protein)
- Rfxank (regulatory factor X-associated ankyrin-containing protein)
- Rapgef1 (Rap guanine nucleotide exchange factor (GEF) 1)
- Stk19
- Cdkn2a (cyclin dependent kinase inhibitor 2A)
- Rasgrp2 (RAS, guanyl releasing protein 2)
- Brap (BRCA1 associated protein)
- Sdcbp (syndecan binding protein)
- Shoc2 (Shoc2, leucine rich repeat scaffold protein)
- Ralb (Ras like proto-oncogene B)
- Rerg (RAS-like, estrogen-regulated, growth-inhibitor)
- Dok2 (docking protein 2)
- Rasgef1c (RasGEF domain family, member 1C)
- Rasal3 (RAS protein activator like 3)
- Timp2 (tissue inhibitor of metalloproteinase 2)
- Ccna2 (cyclin A2)
- Foxm1 (forkhead box M1)
- Mapkap1 (mitogen-activated protein kinase associated protein 1)
- Syngap1 (synaptic Ras GTPase activating protein 1 homolog (rat))
- Nup62 (nucleoporin 62)
- Usp50 (ubiquitin specific peptidase 50)
- Sos1 (SOS Ras/Rac guanine nucleotide exchange factor 1)
- Plaat1 (phospholipase A and acyltransferase 1)
- Dgki (diacylglycerol kinase, iota)
- Rasgrf2 (RAS protein-specific guanine nucleotide-releasing factor 2)
- Mapkapk5 (MAP kinase-activated protein kinase 5)
- Rasgrf1 (RAS protein-specific guanine nucleotide-releasing factor 1)
- Ngf (nerve growth factor)
- Ppp2cb (protein phosphatase 2 (formerly 2A), catalytic subunit, beta isoform)
- Nf1 (neurofibromin 1)
- Shtn1 (shootin 1)
- Cnksr1 (connector enhancer of kinase suppressor of Ras 1)
- Cdk2 (cyclin dependent kinase 2)
- Rasa4 (RAS p21 protein activator 4)
- Spry2 (sprouty RTK signaling antagonist 2)
- Rras (RAS oncogene related)
- Csf1 (colony stimulating factor 1 (macrophage))
- Lat (linker for activation of T cells)
- Ntn1 (netrin 1)
- Ksr2 (kinase suppressor of ras 2)
- Sos2 (SOS Ras/Rho guanine nucleotide exchange factor 2)
- Rasgrp4 (RAS guanyl releasing protein 4)
- Usp8 (ubiquitin specific peptidase 8)
- Mmd2 (monocyte to macrophage differentiation-associated 2)
- Rala (Ras like proto-oncogene A)
- Rsu1 (Ras suppressor protein 1)
- Notch2 (notch 2)
- Rras2 (RAS oncogene related 2)
- Rabgef1 (RAB guanine nucleotide exchange factor (GEF) 1)
- Rgl3 (ral guanine nucleotide dissociation stimulator-like 3)
- Notch1 (notch 1)
- Icmt (isoprenylcysteine carboxyl methyltransferase)
- Rit2 (Ras-like without CAAX 2)
- Trp53 (transformation related protein 53)
- Stambp (STAM binding protein)
- Ephb2 (Eph receptor B2)
- Rasgef1a (RasGEF domain family, member 1A)
- Rit1 (Ras-like without CAAX 1)
- Erbb2 (erb-b2 receptor tyrosine kinase 2)
- Rapgef2 (Rap guanine nucleotide exchange factor (GEF) 2)

Set: GOBP_RAS_PROTEIN_SIGNAL_TRANSDUCTION
Ras protein signal transduction
Exact source: GO:0007265
